Gene set: amyloid-beta formation
Species: Homo sapiens
Database: Harmonizome dataset GO Biological Process Annotations 2023
Description: The generation of beta-amyloid by cleavage of the amyloid precursor protein (APP). (Gene Ontology, GO_0034205)
Link: http://amigo.geneontology.org/amigo/term/GO_0034205
Set type: biological process
Association: gene-biological process associations from curated gene annotations
Measurement: association by literature curation

Genes (9):
- ABCA7 (ATP binding cassette subfamily A member 7)
- PSENEN (presenilin enhancer, gamma-secretase subunit)
- PSEN1 (presenilin 1)
- APH1B (aph-1B gamma-secretase subunit)
- APH1A (aph-1A gamma-secretase subunit)
- PSEN2 (presenilin 2)
- NCSTN (nicastrin)
- BACE1 (beta-secretase 1)
- DYRK1A (dual specificity tyrosine phosphorylation regulated kinase 1A)
